microRNA set: negative regulation of calcium-mediated signaling (GO:0050849)
Species: Mus musculus
Database: miEAA, GO Annotations indirect mature

microRNAs (4):
mmu-miR-15a-5p mmu-miR-3110-5p mmu-miR-5108 mmu-miR-5125
